gonadal dysgenesis
Danio rerio, Alliance of Genome Resources disease annotations

A disorder of sexual development that is characterized by a progressive loss of germ cells on the developing gonads of an embryo.

Identifier: DOID:14447
Synonyms: gonadal agenesis; gonadal dysgenesis syndrome
Parent terms: is a disorder of sexual development; is a hypogonadism
Child terms with annotated genes: Perrault syndrome (7); dilated cardiomyopathy-hypergonadotropic hypogonadism syndrome (1); 46,XX sex reversal (6); 46,XY complete gonadal dysgenesis (19); 46 XX gonadal dysgenesis (15); Turner syndrome (4)
Evidence codes: IEA electronic annotation

Associated genes (7):
- stard13a (StAR related lipid transfer domain containing 13a): implicated via orthology, IEA based on cv-c (Dme)
- tspy (testis specific protein Y-linked): implicated via orthology, IEA based on TSPYL1 (Hsa)
- nr5a1b (nuclear receptor subfamily 5, group A, member 1b): implicated via orthology, IEA based on Nr5a1 (Rno)
- stard8 (StAR related lipid transfer domain containing 8): implicated via orthology, IEA based on STARD8 (Hsa), cv-c (Dme)
- dlc1 (DLC1 Rho GTPase activating protein): implicated via orthology, IEA based on cv-c (Dme)
- cbx2 (chromobox 2): implicated via orthology, IEA based on CBX2 (Hsa)
- nr5a1a (nuclear receptor subfamily 5, group A, member 1a): implicated via orthology, IEA based on Nr5a1 (Rno)

Further genes annotated to more specific terms (41):
eral1, fancl, sox9a, vdrb, lars2, mcm9, dhh, cyp11a1.1, nr2f2, zgc:101765, alp3, fshr, cyp11a1.2, nup107, igf1, hrob, alpi.2, zfpm2b, sox32, esr2b, clpp, zfpm2a, spidr, sox9b, psmc3ip,
nr0b1, vdra, alpi.1, bmp15, twnk, dhx37, lmna, igfbp3, mrps22, zgc:56622, dap3, map3k1, esr2a, hars, hsd17b4, zswim7
